Compound: yc-1
Species: Homo sapiens
Database: DSigDB
Evidence: ChEMBL activity

Targets (14):
- BAZ2B (bromodomain adjacent to zinc finger domain 2B): Potency 39810.7 nM
- CBX1 (chromobox 1): Potency 39810.7 nM
- CYP1A2 (cytochrome P450 family 1 subfamily A member 2): AC50 1584.89 nM
- CYP2C9 (cytochrome P450 family 2 subfamily C member 9): AC50 31622.8 nM; Potency 31622.8 nM
- CYP3A4 (cytochrome P450 family 3 subfamily A member 4): AC50 12589.2 nM; Potency 12589.3 nM
- EHMT2 (euchromatic histone lysine methyltransferase 2): Potency 12589.3 nM; Potency 11220.2 nM; Potency 21192.3 nM
- GFER (growth factor, augmenter of liver regeneration): AC50 10012.0 nM
- GMNN (geminin DNA replication inhibitor): Potency 12589.3 nM
- GUCY1A1 (guanylate cyclase 1 soluble subunit alpha 1)
- GUCY1B1 (guanylate cyclase 1 soluble subunit beta 1)
- HIF1A (hypoxia inducible factor 1 subunit alpha): Potency 12589.3 nM
- HSD17B10 (hydroxysteroid 17-beta dehydrogenase 10): Potency 25118.9 nM
- MPHOSPH8 (M-phase phosphoprotein 8): Potency 25118.9 nM
- NFKB1 (nuclear factor kappa B subunit 1): Potency 8912.5 nM
